myelopoiesis
Homo sapiens, Harmonizome dataset GeneRIF Biological Term Annotations

Set type: biological term
Association: gene-biological term associations from literature-supported statements describing functions of genes
Measurement: association by literature curation

Genes (38):
- ADIPOQ (adiponectin, C1Q and collagen domain containing)
- ALDH1A1 (aldehyde dehydrogenase 1 family member A1)
- CD34 (CD34 molecule)
- CD5L (CD5 molecule like)
- CEBPA (CCAAT enhancer binding protein alpha)
- CREB1 (cAMP responsive element binding protein 1)
- CSF2 (colony stimulating factor 2)
- CXXC5 (CXXC finger protein 5)
- DAPK2 (death associated protein kinase 2)
- ELANE (elastase, neutrophil expressed)
- FAS (Fas cell surface death receptor)
- FASLG (Fas ligand)
- FOXO3 (forkhead box O3)
- GATA1 (GATA binding protein 1)
- HAX1 (HCLS1 associated protein X-1)
- HCLS1 (hematopoietic cell-specific Lyn substrate 1)
- HNRNPA1 (heterogeneous nuclear ribonucleoprotein A1)
- HOTAIRM1 (HOXA transcript antisense RNA, myeloid-specific 1)
- IL23A (interleukin 23 subunit alpha)
- IL3 (interleukin 3)
- JAK2 (Janus kinase 2)
- KITLG (KIT ligand)
- L3MBTL3 (L3MBTL histone methyl-lysine binding protein 3)
- LCN2 (lipocalin 2)
- LTC4S (leukotriene C4 synthase)
- MIR93 (microRNA 93)
- MPL (MPL proto-oncogene, thrombopoietin receptor)
- MTOR (mechanistic target of rapamycin kinase)
- NPM1 (nucleophosmin 1)
- PTK2B (protein tyrosine kinase 2 beta)
- RB1 (RB transcriptional corepressor 1)
- STAT5A (signal transducer and activator of transcription 5A)
- TERT (telomerase reverse transcriptase)
- TGFB1 (transforming growth factor beta 1)
- TGFB3 (transforming growth factor beta 3)
- TGIF1 (TGFB induced factor homeobox 1)
- VENTX (VENT homeobox)
- WAS (WASP actin nucleation promoting factor)
